Gene list: PMC7490109 F1
Species: Homo sapiens
Database: Enrichr library PFOCR Pathways 2023
Study: PMC7490109
Set type: genes read from a pathway figure of a published paper
Resource: https://pfocr.wikipathways.org/

Genes (9):
TLR8 CXCL9 CCL8 TRAF6 IRF7 NLK CCL2 TLR7 CCL12
